Organism: Homo sapiens
Source: MSigDB 2026.2.Hs, GO biological process

Members (126):
- ACTN3 (actinin alpha 3)
- ADAMTS12 (ADAM metallopeptidase with thrombospondin type 1 motif 12)
- ADAMTS7 (ADAM metallopeptidase with thrombospondin type 1 motif 7)
- AKAP13 (A-kinase anchoring protein 13)
- ANXA2 (annexin A2)
- ATF2 (activating transcription factor 2)
- ATG9A (autophagy related 9A)
- ATG9B (autophagy related 9B)
- ATP6AP1 (ATPase H+ transporting accessory protein 1)
- BGLAP (bone gamma-carboxyglutamate protein)
- BMP2 (bone morphogenetic protein 2)
- BMP4 (bone morphogenetic protein 4)
- BMP6 (bone morphogenetic protein 6)
- BMPR1B (bone morphogenetic protein receptor type 1B)
- BMPR2 (bone morphogenetic protein receptor type 2)
- CCDC154 (coiled-coil domain containing 154)
- CCN4 (cellular communication network factor 4)
- CER1 (cerberus 1, DAN family BMP antagonist)
- COL13A1 (collagen type XIII alpha 1 chain)
- COL3A1 (collagen type III alpha 1 chain)
- CTDSPL2 (CTD small phosphatase like 2)
- CYP26B1 (cytochrome P450 family 26 subfamily B member 1)
- DCANP1 (dendritic cell associated nuclear protein 1)
- DDR2 (discoidin domain receptor tyrosine kinase 2)
- DLX5 (distal-less homeobox 5)
- DYM (dymeclin)
- EBP (EBP cholestenol delta-isomerase)
- EPYC (epiphycan)
- EVC (EvC ciliary complex subunit 1)
- FBLN5 (fibulin 5)
- FBN1 (fibrillin 1)
- FBXW7 (F-box and WD repeat domain containing 7)
- FGF8 (fibroblast growth factor 8)
- FGFR2 (fibroblast growth factor receptor 2)
- FGFR3 (fibroblast growth factor receptor 3)
- FOXC1 (forkhead box C1)
- FOXP1 (forkhead box P1)
- FREM1 (FRAS1 related extracellular matrix 1)
- GGCX (gamma-glutamyl carboxylase)
- GH1 (growth hormone 1)
- GHR (growth hormone receptor)
- GHRL (ghrelin and obestatin prepropeptide)
- GJA1 (gap junction protein alpha 1)
- GNAS (GNAS complex locus)
- GREM1 (gremlin 1, DAN family BMP antagonist)
- HOXA11 (homeobox A11)
- HSD17B1 (hydroxysteroid 17-beta dehydrogenase 1)
- IFITM5 (interferon induced transmembrane protein 5)
- IGF1 (insulin like growth factor 1)
- INPPL1 (inositol polyphosphate phosphatase like 1)
- KAT2A (lysine acetyltransferase 2A)
- LEP (leptin)
- LEPR (leptin receptor)
- LILRB1 (leukocyte immunoglobulin like receptor B1)
- LRP5 (LDL receptor related protein 5)
- LRRC17 (leucine rich repeat containing 17)
- LTF (lactotransferrin)
- MAP2K6 (mitogen-activated protein kinase kinase 6)
- MAP3K7 (mitogen-activated protein kinase kinase kinase 7)
- MAPK11 (mitogen-activated protein kinase 11)
- MBTPS2 (membrane bound transcription factor peptidase, site 2)
- MEF2C (myocyte enhancer factor 2C)
- MEGF8 (multiple EGF like domains 8)
- MMP13 (matrix metallopeptidase 13)
- MSX2 (msh homeobox 2)
- MYOC (myocilin)
- NEUROG1 (neurogenin 1)
- NOTCH2 (notch receptor 2)
- NOTUM (notum, palmitoleoyl-protein carboxylesterase)
- NPPC (natriuretic peptide C)
- NPR2 (natriuretic peptide receptor 2)
- OGN (osteoglycin)
- OPTC (opticin)
- OSR2 (odd-skipped related transciption factor 2)
- OSTN (osteocrin)
- P2RX5 (purinergic receptor P2X 5)
- P3H1 (prolyl 3-hydroxylase 1)
- PHEX (phosphate regulating endopeptidase X-linked)
- PHOSPHO1 (phosphoethanolamine/phosphocholine phosphatase 1)
- PITX2 (paired like homeodomain 2)
- PLS3 (plastin 3)
- PLXNB1 (plexin B1)
- POR (cytochrome p450 oxidoreductase)
- PPIB (peptidylprolyl isomerase B)
- PRKG1 (protein kinase cGMP-dependent 1)
- PTGER4 (prostaglandin E receptor 4)
- PTH (parathyroid hormone)
- PTPRC (protein tyrosine phosphatase receptor type C)
- RAB23 (RAB23, member RAS oncogene family)
- RANBP3L (RAN binding protein 3 like)
- RARG (retinoic acid receptor gamma)
- RFLNA (refilin A)
- RFLNB (refilin B)
- RHOA (ras homolog family member A)
- RPL13 (ribosomal protein L13)
- RYR1 (ryanodine receptor 1)
- SBDS (SBDS ribosome maturation factor)
- SCX (scleraxis bHLH transcription factor)
- SEMA4D (semaphorin 4D)
- SFRP4 (secreted frizzled related protein 4)
- SH3PXD2B (SH3 and PX domains 2B)
- SIGLEC15 (sialic acid binding Ig like lectin 15)
- SKI (SKI proto-oncogene)
- SLC10A7 (solute carrier family 10 member 7)
- SOX9 (SRY-box transcription factor 9)
- SRD5A1 (steroid 5 alpha-reductase 1)
- SRD5A2 (steroid 5 alpha-reductase 2)
- STC1 (stanniocalcin 1)
- SULF1 (sulfatase 1)
- SULF2 (sulfatase 2)
- TAPT1 (transmembrane anterior posterior transformation 1)
- TFAP2A (transcription factor AP-2 alpha)
- TGFB1 (transforming growth factor beta 1)
- TGM2 (transglutaminase 2)
- TIFAB (TIFA inhibitor)
- TMEM119 (transmembrane protein 119)
- TNN (tenascin N)
- TP53 (tumor protein p53)
- TRPV4 (transient receptor potential cation channel subfamily V member 4)
- TSKU (tsukushi, small leucine rich proteoglycan)
- TWIST1 (twist family bHLH transcription factor 1)
- TYROBP (transmembrane immune signaling adaptor TYROBP)
- VKORC1 (vitamin K epoxide reductase complex subunit 1)
- WNT1 (Wnt family member 1)
- XYLT1 (xylosyltransferase 1)
- ZBTB16 (zinc finger and BTB domain containing 16)

Gene list: GOBP_BONE_DEVELOPMENT
bone development
Exact source: GO:0060348
